# X-linked intellectual developmental disorder 108

Organism: Homo sapiens
Source: Rat Genome Database disease ontology annotations
Evidence codes: IAGP association of genotype and phenotype

A syndromic X-linked intellectual disability characterized by global developmental delay, delayed walking, and poor speech acquisition that has material basis in hemizygous mutation in the SLC9A7 gene on chromosome Xp11.3.

Genes annotated directly (2):
- SLC9A7 (solute carrier family 9 member A7): IAGP from ClinVar; IAGP from OMIM; IAGP from ClinVar PMID:25741868; 1 more
- IQSEC2 (IQ motif and Sec7 domain ArfGEF 2): IAGP from ClinVar PMID:25741868

Identifier: DOID:0111844
Synonyms: MRX108; XLID108; X-linked mental retardation 108
Parent terms: is a syndromic X-linked intellectual disability; is a X-linked recessive disease
